# chronic pulmonary heart disease

Organism: Homo sapiens
Source: DISEASES (Jensen lab), knowledge channel; confidence from 1 to 5

Genes annotated directly: confidence 5, MedlinePlus (10):
BMPR2 EIF2AK4 BMPR1B CAV1 SMAD9 CBLN2 KCNK3 ENG ACVRL1 KCNA5

Identifier: DOID:12326
Parent terms: is a Cor pulmonale
Child terms with annotated genes: primary pulmonary hypertension (10)
